# collagen type IV trimer

Organism: Mus musculus
Source: Gene Ontology annotations
Aspect: cellular component
Evidence codes: IBA biological aspect of ancestor; IDA direct assay; IEA electronic annotation; ISO sequence orthology; NAS non-traceable author statement

A collagen heterotrimer containing type IV alpha chains; [alpha1(IV)]2alpha2(IV) trimers are commonly observed, although more type IV alpha chains exist and may be present in type IV trimers; type IV collagen triple helices associate to form 3 dimensional nets within basement membranes.

Genes annotated directly (6):
- Col4a2 (collagen, type IV, alpha 2): part of, IDA PMID:12101409; IBA; IEA; ISO
- Col4a6 (collagen, type IV, alpha 6): part of, IDA PMID:10965041; IDA PMID:12101409; NAS PMID:29853175; IBA; 1 more
- Col4a5 (collagen, type IV, alpha 5): part of, IDA PMID:12101409; NAS PMID:29853175; IBA; IEA
- Col4a3 (collagen, type IV, alpha 3): part of, IDA PMID:12101409; NAS PMID:29853175; IBA; IEA; 1 more
- Col4a4 (collagen, type IV, alpha 4): part of, NAS PMID:29853175; IDA PMID:7962065; IBA; IEA; 1 more
- Col4a1 (collagen, type IV, alpha 1): part of, IDA PMID:12101409; IBA; IEA; ISO

Identifier: GO:0005587
Parent terms: is a network-forming collagen trimer; part of chicken-wire-like collagen network
